# Usher syndrome type 2A

Organism: Homo sapiens
Source: GenCC gene-disease validity submissions

Genes (1):
- USH2A (usherin): strong (autosomal recessive, Labcorp Genetics (formerly Invitae)) PMID:10729113 PMID:10909849; definitive (autosomal recessive, G2P) PMID:17296898 PMID:25352746; strong (autosomal recessive, PanelApp Australia) PMID:12427073 PMID:17296898; definitive (autosomal recessive, Natera)

Identifier: MONDO:0010169
